# DNA strand elongation involved in DNA replication

Organism: Sus scrofa
Source: Gene Ontology annotations
Aspect: biological process
Evidence codes: IBA biological aspect of ancestor; IEA electronic annotation

The process in which an existing DNA strand is extended by activities including the addition of nucleotides to the 3' end of the strand, complementary to an existing template, as part of DNA replication.

Genes annotated directly (1):
- RFC3 (replication factor C subunit 3): involved in, IEA

Genes annotated directly: involved in, IBA (4):
MCM3, POLD3, MCM7, POLD2

Further genes annotated to more specific terms (9):
A0A8W4F847, GINS1, PCNA, POLE, POLE3, LIG3, LIG1, POLA1, DNA2

Identifier: GO:0006271
Synonyms: DNA replication elongation
Parent terms: is a DNA strand elongation; part of DNA-templated DNA replication
Child terms with annotated genes: leading strand elongation (5); lagging strand elongation (4); DNA strand elongation involved in cell cycle DNA replication (1)
